Set: TE11
Species: Homo sapiens
Database: Harmonizome dataset CCLE Cell Line Gene Expression Profiles
Description: A immortal human esophagus-derived cell line cell that has the characteristics: Human cell line derived from esophageal cancer. Moderately differentiated squamous cell carcinoma. TKG0262(Deposited from Tohoku Univ.). (Cell Line Ontology, CLO_0051373)
Set type: cell line
Association: gene-cell line associations by differential expression of gene across cell lines
Measurement: gene expression by microarray

High expression (129):
ANO1 TPRXL GBP6 IGHMBP2 METTL6 MRPL21 TTC22 VSIG10L ADH7 FANCD2 LMX1B LYPD5 ARTN GPD2 OXNAD1 CTTN NAA50 MYEOV PPP4R4 DRD5 PTGR1 FADD CYP4F11 MOB3C CCL26
SCGB1A1 LSM3 CHCHD4 CNOT12 PPFIA1 DMRT2 CALML3 PCYT1A PTHLH CCND1 PAX9 GSR MYO1B LY6K KYNU BAG3 ANXA10 SOST BRMS1 NMRAL2P GCLM KRT6A SLC6A6 ACKR3 JAGN1
STYXL1 PART1 BICD2 RBSN SERPINB13 PAPOLA SACK1B MFN2 GJB3 SLC7A11 ABCB6 KRT14 FCF1 MARCHF7 VANGL1 RCC1 TCP11L2 EMC3 TMEM138 TPCN2 ENTPD3 CYP4F2 SLC20A2 AKR1C2 CBR3
MDFI TP63 BNC1 CFAP251 AGFG1 MIR9-1HG CROT MXD1 ADGRF4 TMEM95 COA6 KRT5 DNAJC13 LTO1 PKP1 SACK1C GLA MKNK1 PNPO SERPINB5 NR0B1 ABHD4 KRT1 SUGT1P1 SGCZ
PGD FGFBP1 BTF3P11 NUP37 GRHL3 FYB1 GPATCH2 GABRA6 IL36G EBAG9 DSC3 CLCA2 NAV2-AS4 CPLANE2 IRX4 KRTAP4-11 ZDHHC5 BAIAP2 LOC100506691 CACUL1 MEGF9 RASSF9 SOX15 TDRD5 EIF5
SPSB1 ATP2C1 RSRC1 AFG2B

Low expression (101):
- KIF5B (kinesin family member 5B)
- TBCD (tubulin folding cofactor D)
- KANSL3 (KAT8 regulatory NSL complex subunit 3)
- SLC35A1 (solute carrier family 35 member A1)
- CRBN (cereblon)
- EID2B (EP300 interacting inhibitor of differentiation 2B)
- FOXK2 (forkhead box K2)
- KDM6A (lysine demethylase 6A)
- NARF (nuclear prelamin A recognition factor)
- ZNF611 (zinc finger protein 611)
- FRY-AS1 (FRY antisense RNA 1)
- GUSBP11 (GUSB pseudogene 11)
- ZNF567 (zinc finger protein 567)
- TESMIN (testis expressed metallothionein like protein)
- CYBC1 (cytochrome b-245 chaperone 1)
- WDR45B (WD repeat domain 45B)
- DCAKD (dephospho-CoA kinase domain containing)
- JUND (JunD proto-oncogene, AP-1 transcription factor subunit)
- SUGP2 (SURP and G-patch domain containing 2)
- TRIM31 (tripartite motif containing 31)
- PF4V1 (platelet factor 4 variant 1)
- CIAO1 (cytosolic iron-sulfur assembly component 1)
- KHK (ketohexokinase)
- ATP6V0E2 (ATPase H+ transporting V0 subunit e2)
- LIFR-AS1 (LIFR antisense RNA 1)
- CTPS2 (CTP synthase 2)
- METTL14 (methyltransferase 14, N6-adenosine-methyltransferase non-catalytic subunit)
- ZSCAN2 (zinc finger and SCAN domain containing 2)
- INPPL1 (inositol polyphosphate phosphatase like 1)
- LRRC37A3 (leucine rich repeat containing 37 member A3)
- TMED4 (transmembrane p24 trafficking protein 4)
- ZNF775 (zinc finger protein 775)
- GRAMD1A (GRAM domain containing 1A)
- LOC554206
- H2BC1 (H2B clustered histone 1)
- ALMS1 (ALMS1 centrosome and basal body associated protein)
- MXD4 (MAX dimerization protein 4)
- PKN1 (protein kinase N1)
- ZSCAN16 (zinc finger and SCAN domain containing 16)
- PEPD (peptidase D)
- HAGH (hydroxyacylglutathione hydrolase)
- SLC25A20 (solute carrier family 25 member 20)
- ZNF614 (zinc finger protein 614)
- B3GALT2 (beta-1,3-galactosyltransferase 2)
- FBXO41 (F-box protein 41)
- TIRAP (TIR domain containing adaptor protein)
- MAN2A2 (mannosidase alpha class 2A member 2)
- LOC100505716
- DCP1B (decapping mRNA 1B)
- PIP4K2B (phosphatidylinositol-5-phosphate 4-kinase type 2 beta)
- CRLS1 (cardiolipin synthase 1)
- CCNI (cyclin I)
- RFPL3S (RFPL3 antisense)
- DET1 (DET1 partner of COP1 E3 ubiquitin ligase)
- ZNF708 (zinc finger protein 708)
- NR3C2 (nuclear receptor subfamily 3 group C member 2)
- ZNF565 (zinc finger protein 565)
- PEAK1 (pseudopodium enriched atypical kinase 1)
- NDUFC2 (NADH:ubiquinone oxidoreductase subunit C2)
- RPIA (ribose 5-phosphate isomerase A)
- SVIP (small VCP interacting protein)
- UQCC5 (ubiquinol-cytochrome c reductase complex assembly factor 5)
- SEC14L4 (SEC14 like lipid binding 4)
- TMEM231 (transmembrane protein 231)
- ZNF3 (zinc finger protein 3)
- MCRIP1 (MAPK regulated corepressor interacting protein 1)
- HUWE1 (HECT, UBA and WWE domain containing E3 ubiquitin protein ligase 1)
- CDKN2A-AS1 (CDKN2A antisense RNA 1)
- CCDC71L (coiled-coil domain containing 71 like)
- QTGAL (queuosine-tRNA galactosyltransferase)
- LINC00339 (long independently transcribed non-coding RNA 339)
- LPIN2 (lipin 2)
- CRNKL1 (crooked neck pre-mRNA splicing factor 1)
- LOC100507291
- RPS27L (ribosomal protein S27 like)
- UBE2D4 (ubiquitin conjugating enzyme E2 D4)
- PTPN18 (protein tyrosine phosphatase non-receptor type 18)
- TAS2R8 (taste 2 receptor member 8)
- ANKS1B (ankyrin repeat and sterile alpha motif domain containing 1B)
- ZSCAN21 (zinc finger and SCAN domain containing 21)
- NKX6-1 (NK6 homeobox 1)
- KCNH1 (potassium voltage-gated channel subfamily H member 1)
- ZNF214 (zinc finger protein 214)
- LOC100505650
- CRIPAK
- ZNF160 (zinc finger protein 160)
- ASGR1 (asialoglycoprotein receptor 1)
- ACADSB (acyl-CoA dehydrogenase short/branched chain)
- DCDC2 (doublecortin domain containing 2)
- GARRE1 (granule associated Rac and RHOG effector 1)
- HLA-DMA (major histocompatibility complex, class II, DM alpha)
- NUDT6 (nudix hydrolase 6)
- SPA17 (sperm autoantigenic protein 17)
- POLM (DNA polymerase mu)
- RGS7BP (regulator of G protein signaling 7 binding protein)
- VTN (vitronectin)
- LINC00342 (long independently transcribed non-coding RNA 342)
- ZNF468 (zinc finger protein 468)
- D2HGDH (D-2-hydroxyglutarate dehydrogenase)
- ATG16L2 (autophagy related 16 like 2)
- TSC1 (TSC complex subunit 1)
